Organism: Homo sapiens
Source: TransmiR v3, ChIP-seq

Level 1: binding at a predicted promoter (159):
hsa-mir-10396a, hsa-mir-10397, hsa-mir-103b-2, hsa-mir-11400, hsa-mir-11401, hsa-mir-1184-1, hsa-mir-12119, hsa-mir-12124, hsa-mir-12136, hsa-mir-1229, hsa-mir-1284, hsa-mir-1287, hsa-mir-129-1, hsa-mir-1301, hsa-mir-1302-10, hsa-mir-1302-3, hsa-mir-1303, hsa-mir-141, hsa-mir-144, hsa-mir-151a, hsa-mir-188, hsa-mir-1976, hsa-mir-199a-1, hsa-mir-200c, hsa-mir-21,
hsa-mir-2115, hsa-mir-23a, hsa-mir-24-2, hsa-mir-27a, hsa-mir-2861, hsa-mir-3064, hsa-mir-3134, hsa-mir-3137, hsa-mir-3159, hsa-mir-3186, hsa-mir-3200, hsa-mir-3202-1, hsa-mir-3202-2, hsa-mir-320b-2, hsa-mir-320e, hsa-mir-33b, hsa-mir-361, hsa-mir-3610, hsa-mir-362, hsa-mir-3648-2, hsa-mir-3649, hsa-mir-3651, hsa-mir-3674, hsa-mir-3678, hsa-mir-3679,
hsa-mir-3680-1, hsa-mir-3908, hsa-mir-3945, hsa-mir-3960, hsa-mir-3978, hsa-mir-4252, hsa-mir-4256, hsa-mir-4257, hsa-mir-4276, hsa-mir-4278, hsa-mir-4280, hsa-mir-4289, hsa-mir-4420, hsa-mir-4425, hsa-mir-4435-1, hsa-mir-4437, hsa-mir-4444-1, hsa-mir-4457, hsa-mir-4484, hsa-mir-4487, hsa-mir-4489, hsa-mir-4505, hsa-mir-4513, hsa-mir-451a, hsa-mir-4526,
hsa-mir-4632, hsa-mir-4640, hsa-mir-4648, hsa-mir-4659b, hsa-mir-4672, hsa-mir-4676, hsa-mir-4678, hsa-mir-4688, hsa-mir-4710, hsa-mir-4726, hsa-mir-4728, hsa-mir-4732, hsa-mir-4734, hsa-mir-4736, hsa-mir-4746, hsa-mir-4771-2, hsa-mir-4772, hsa-mir-4773-2, hsa-mir-5004, hsa-mir-500a, hsa-mir-500b, hsa-mir-501, hsa-mir-5010, hsa-mir-502, hsa-mir-5047,
hsa-mir-5093, hsa-mir-5190, hsa-mir-5194, hsa-mir-532, hsa-mir-548aa-2, hsa-mir-548ac, hsa-mir-548at, hsa-mir-548o, hsa-mir-5584, hsa-mir-563, hsa-mir-5684, hsa-mir-5696, hsa-mir-5787, hsa-mir-582, hsa-mir-607, hsa-mir-6073, hsa-mir-6080, hsa-mir-6125, hsa-mir-6132, hsa-mir-624, hsa-mir-632, hsa-mir-636, hsa-mir-640, hsa-mir-650, hsa-mir-6504,
hsa-mir-6513, hsa-mir-6515, hsa-mir-6516, hsa-mir-652, hsa-mir-6529, hsa-mir-660, hsa-mir-661, hsa-mir-6722, hsa-mir-6734, hsa-mir-6741, hsa-mir-6756, hsa-mir-6777, hsa-mir-6784, hsa-mir-6785, hsa-mir-6796, hsa-mir-6819, hsa-mir-6825, hsa-mir-6835, hsa-mir-6838, hsa-mir-6853, hsa-mir-6859-1, hsa-mir-6859-2, hsa-mir-6861, hsa-mir-6863, hsa-mir-711,
hsa-mir-7159, hsa-mir-760, hsa-mir-7844, hsa-mir-7846, hsa-mir-7849, hsa-mir-7851, hsa-mir-7852, hsa-mir-7854, hsa-mir-7976

Level 2: binding at a promoter supported by high-throughput data (73):
- hsa-mir-1200
- hsa-mir-1236
- hsa-mir-1238
- hsa-mir-126
- hsa-mir-1302-5
- hsa-mir-142
- hsa-mir-146a
- hsa-mir-1537
- hsa-mir-1539
- hsa-mir-191
- hsa-mir-194-1
- hsa-mir-199b
- hsa-mir-215
- hsa-mir-223
- hsa-mir-30c-1
- hsa-mir-30e
- hsa-mir-3117
- hsa-mir-3128
- hsa-mir-3142
- hsa-mir-3154
- hsa-mir-3162
- hsa-mir-378e
- hsa-mir-3909
- hsa-mir-3922
- hsa-mir-3940
- hsa-mir-425
- hsa-mir-4434
- hsa-mir-4451
- hsa-mir-4459
- hsa-mir-4480
- hsa-mir-4485
- hsa-mir-4503
- hsa-mir-4639
- hsa-mir-4642
- hsa-mir-4644
- hsa-mir-4657
- hsa-mir-4677
- hsa-mir-4738
- hsa-mir-4748
- hsa-mir-4769
- hsa-mir-4781
- hsa-mir-486-1
- hsa-mir-5088
- hsa-mir-550a-1
- hsa-mir-550a-2
- hsa-mir-5698
- hsa-mir-571
- hsa-mir-581
- hsa-mir-584
- hsa-mir-599
- hsa-mir-613
- hsa-mir-628
- hsa-mir-638
- hsa-mir-671
- hsa-mir-6771
- hsa-mir-6793
- hsa-mir-6802
- hsa-mir-6803
- hsa-mir-6804
- hsa-mir-6832
- hsa-mir-6844
- hsa-mir-6847
- hsa-mir-6854
- hsa-mir-6859-3
- hsa-mir-6869
- hsa-mir-6874
- hsa-mir-6882
- hsa-mir-6892
- hsa-mir-769
- hsa-mir-7848
- hsa-mir-7855
- hsa-mir-875
- hsa-mir-95

Transcription factor: LDB1 (LIM domain binding 1)
